Organism: Homo sapiens
Source: Enrichr library Cancer Cell Line Encyclopedia
Set type: genes highly expressed in a cancer cell line relative to other lines
Resource: https://portals.broadinstitute.org/ccle/home

Genes (29):
- ANGPTL4 (angiopoietin like 4)
- ATG7 (autophagy related 7)
- BEST2 (bestrophin 2)
- CMKLR2 (chemerin chemokine-like receptor 2)
- CXCL6 (C-X-C motif chemokine ligand 6)
- DAPK2 (death associated protein kinase 2)
- FBLN1 (fibulin 1)
- FPR1 (formyl peptide receptor 1)
- GALNT15 (polypeptide N-acetylgalactosaminyltransferase 15)
- GIPC2 (GIPC PDZ domain containing family member 2)
- GKN2 (gastrokine 2)
- LOC100287216
- MBNL1-AS1 (MBNL1 antisense RNA 1)
- MPP4 (MAGUK p55 scaffold protein 4)
- MRPL52 (mitochondrial ribosomal protein L52)
- MT1M (metallothionein 1M)
- NHERF2 (NHERF family PDZ scaffold protein 2)
- NSAP11
- OSR1 (odd-skipped related transcription factor 1)
- PGBD3 (piggyBac transposable element derived 3)
- PPBP (pro-platelet basic protein)
- PRPH2 (peripherin 2)
- PTGER2 (prostaglandin E receptor 2)
- RAET1E (retinoic acid early transcript 1E)
- SEC14L2 (SEC14 like lipid binding 2)
- SH3RF3 (SH3 domain containing ring finger 3)
- SLC45A1 (solute carrier family 45 member 1)
- SSTR1 (somatostatin receptor 1)
- TMEM255B (transmembrane protein 255B)

Set: OV7 OVARY
